calcium ion binding (GO:0005509) (part 1 of 2)
Homo sapiens, miEAA, GO Annotations indirect mature

microRNAs (1834):
hsa-miR-940, hsa-miR-369-3p, hsa-miR-190a-5p, hsa-miR-4786-5p, hsa-miR-548b-5p, hsa-miR-4685-5p, hsa-miR-6796-5p, hsa-miR-3200-5p, hsa-miR-494-3p, hsa-miR-613, hsa-miR-570-3p, hsa-miR-503-5p, hsa-miR-5700, hsa-miR-3916, hsa-miR-93-3p, hsa-miR-6879-3p, hsa-miR-3529-5p, hsa-miR-4677-5p, hsa-miR-4254, hsa-miR-4778-3p, hsa-miR-589-3p, hsa-miR-6790-5p, hsa-miR-6838-5p, hsa-miR-4505, hsa-miR-7845-5p,
hsa-miR-1470, hsa-miR-1267, hsa-miR-4747-3p, hsa-miR-7113-3p, hsa-miR-548x-3p, hsa-miR-1185-1-3p, hsa-miR-141-3p, hsa-miR-4687-3p, hsa-miR-7157-5p, hsa-miR-148b-3p, hsa-miR-6888-5p, hsa-miR-518e-3p, hsa-miR-3180-5p, hsa-miR-4796-3p, hsa-miR-302c-3p, hsa-miR-6828-3p, hsa-miR-548ak, hsa-miR-6790-3p, hsa-miR-548f-3p, hsa-miR-196b-5p, hsa-miR-376a-3p, hsa-miR-301a-3p, hsa-miR-3646, hsa-miR-4712-5p, hsa-miR-5690,
hsa-miR-572, hsa-miR-4680-5p, hsa-miR-511-3p, hsa-miR-4280, hsa-miR-106a-5p, hsa-miR-379-3p, hsa-miR-4430, hsa-miR-548ah-3p, hsa-miR-206, hsa-miR-433-5p, hsa-miR-5696, hsa-miR-4740-5p, hsa-miR-182-5p, hsa-miR-548aj-5p, hsa-miR-3691-5p, hsa-miR-3150a-3p, hsa-miR-891a-3p, hsa-miR-4436b-3p, hsa-miR-331-3p, hsa-miR-6843-3p, hsa-miR-1206, hsa-miR-5702, hsa-miR-1825, hsa-miR-6748-5p, hsa-miR-4687-5p,
hsa-miR-6891-5p, hsa-miR-4450, hsa-miR-196a-5p, hsa-miR-4530, hsa-miR-4257, hsa-miR-6845-3p, hsa-miR-3157-3p, hsa-miR-4770, hsa-miR-221-5p, hsa-miR-922, hsa-miR-3689d, hsa-miR-6746-5p, hsa-miR-4766-3p, hsa-miR-6747-3p, hsa-miR-96-5p, hsa-miR-6793-5p, hsa-miR-3911, hsa-miR-6759-3p, hsa-miR-4678, hsa-miR-4515, hsa-miR-1324, hsa-miR-6785-5p, hsa-miR-1226-3p, hsa-miR-584-3p, hsa-miR-4274,
hsa-miR-23b-5p, hsa-miR-568, hsa-let-7b-3p, hsa-miR-27b-5p, hsa-miR-4474-3p, hsa-miR-96-3p, hsa-miR-2052, hsa-miR-654-3p, hsa-miR-6740-3p, hsa-miR-3605-5p, hsa-miR-619-5p, hsa-miR-4664-5p, hsa-miR-365a-3p, hsa-miR-4478, hsa-miR-6773-5p, hsa-miR-5003-5p, hsa-miR-6824-3p, hsa-miR-1303, hsa-miR-6749-3p, hsa-miR-6736-5p, hsa-miR-4692, hsa-miR-7847-3p, hsa-miR-122b-5p, hsa-miR-4426, hsa-miR-3665,
hsa-miR-4682, hsa-miR-2681-5p, hsa-miR-6871-5p, hsa-miR-4465, hsa-miR-637, hsa-miR-588, hsa-miR-6864-3p, hsa-miR-7107-5p, hsa-miR-6739-3p, hsa-miR-5186, hsa-miR-140-3p, hsa-miR-4435, hsa-miR-19b-1-5p, hsa-miR-5589-3p, hsa-miR-33b-5p, hsa-miR-198, hsa-miR-6821-3p, hsa-miR-1245b-3p, hsa-miR-6804-3p, hsa-miR-519d-5p, hsa-miR-635, hsa-miR-1471, hsa-miR-18a-5p, hsa-miR-4743-3p, hsa-miR-5002-5p,
hsa-miR-548j-5p, hsa-miR-320a-3p, hsa-miR-93-5p, hsa-miR-4659a-5p, hsa-miR-3692-3p, hsa-miR-136-5p, hsa-miR-4757-5p, hsa-miR-1343-3p, hsa-miR-6801-5p, hsa-miR-4683, hsa-miR-3689c, hsa-miR-885-5p, hsa-miR-18a-3p, hsa-miR-548s, hsa-miR-548ba, hsa-miR-4270, hsa-miR-149-3p, hsa-miR-7-5p, hsa-miR-513a-5p, hsa-miR-1972, hsa-miR-675-5p, hsa-miR-3941, hsa-miR-505-5p, hsa-miR-4273, hsa-miR-3163,
hsa-miR-181a-5p, hsa-miR-138-5p, hsa-miR-708-3p, hsa-miR-8079, hsa-miR-4795-5p, hsa-miR-1272, hsa-miR-891b, hsa-miR-4263, hsa-miR-7108-3p, hsa-miR-8055, hsa-miR-4726-5p, hsa-miR-4745-3p, hsa-miR-4428, hsa-miR-3160-3p, hsa-miR-4684-3p, hsa-miR-6873-5p, hsa-miR-4538, hsa-miR-520d-3p, hsa-miR-6730-5p, hsa-miR-7850-5p, hsa-miR-3927-3p, hsa-miR-4276, hsa-miR-498-5p, hsa-miR-4706, hsa-miR-4742-5p,
hsa-miR-136-3p, hsa-miR-766-3p, hsa-miR-4488, hsa-miR-614, hsa-miR-1236-3p, hsa-miR-4662a-3p, hsa-miR-6850-3p, hsa-let-7a-5p, hsa-miR-759, hsa-miR-1250-3p, hsa-miR-370-3p, hsa-miR-3612, hsa-miR-122-5p, hsa-miR-4749-3p, hsa-miR-6745, hsa-miR-619-3p, hsa-miR-3662, hsa-miR-6801-3p, hsa-miR-6795-3p, hsa-miR-520f-3p, hsa-miR-548g-3p, hsa-miR-2355-5p, hsa-miR-2278, hsa-miR-876-5p, hsa-miR-142-3p,
hsa-miR-4802-3p, hsa-miR-30c-5p, hsa-miR-517-5p, hsa-miR-548u, hsa-miR-5680, hsa-miR-199a-5p, hsa-miR-4768-5p, hsa-miR-6860, hsa-miR-128-1-5p, hsa-miR-6772-3p, hsa-miR-6127, hsa-miR-4756-5p, hsa-miR-2276-5p, hsa-miR-6085, hsa-miR-4496, hsa-miR-552-5p, hsa-miR-664a-5p, hsa-miR-4772-5p, hsa-miR-2114-5p, hsa-miR-145-3p, hsa-miR-548az-3p, hsa-miR-362-3p, hsa-miR-3663-3p, hsa-miR-574-5p, hsa-miR-7515,
hsa-miR-548aa, hsa-miR-6768-5p, hsa-miR-7157-3p, hsa-miR-3622b-5p, hsa-miR-548au-5p, hsa-miR-551b-3p, hsa-miR-133a-3p, hsa-miR-367-5p, hsa-miR-1184, hsa-miR-2110, hsa-miR-3174, hsa-miR-5587-5p, hsa-miR-642a-5p, hsa-miR-4661-3p, hsa-miR-6893-3p, hsa-miR-4707-3p, hsa-miR-24-3p, hsa-miR-4316, hsa-miR-548aj-3p, hsa-miR-6505-5p, hsa-miR-6131, hsa-miR-373-3p, hsa-miR-378a-3p, hsa-miR-6823-5p, hsa-miR-4764-5p,
hsa-miR-4264, hsa-miR-15a-5p, hsa-miR-4725-3p, hsa-miR-1252-5p, hsa-miR-124-3p, hsa-miR-4734, hsa-miR-5004-5p, hsa-miR-125b-5p, hsa-miR-6760-3p, hsa-miR-3667-3p, hsa-miR-548aq-5p, hsa-miR-3678-3p, hsa-miR-7-1-3p, hsa-miR-133a-5p, hsa-miR-6511b-3p, hsa-miR-16-2-3p, hsa-miR-153-5p, hsa-miR-323b-5p, hsa-miR-335-5p, hsa-miR-593-3p, hsa-miR-1233-5p, hsa-miR-3691-3p, hsa-miR-4472, hsa-miR-130b-5p, hsa-miR-6771-5p,
hsa-miR-1180-5p, hsa-miR-6134, hsa-miR-651-3p, hsa-miR-4485-5p, hsa-miR-6759-5p, hsa-miR-372-5p, hsa-miR-6885-3p, hsa-miR-4481, hsa-miR-510-3p, hsa-miR-494-5p, hsa-miR-4652-5p, hsa-miR-6515-3p, hsa-miR-519c-5p, hsa-miR-5000-3p, hsa-miR-3190-3p, hsa-miR-141-5p, hsa-miR-1262, hsa-miR-921, hsa-miR-873-5p, hsa-miR-7154-3p, hsa-miR-548au-3p, hsa-miR-675-3p, hsa-miR-518a-5p, hsa-miR-495-5p, hsa-miR-6781-5p,
hsa-miR-5571-5p, hsa-miR-3652, hsa-miR-4659b-3p, hsa-miR-548ah-5p, hsa-miR-3529-3p, hsa-miR-548l, hsa-miR-551a, hsa-miR-548av-5p, hsa-miR-7111-3p, hsa-miR-224-5p, hsa-miR-3123, hsa-miR-593-5p, hsa-miR-367-3p, hsa-miR-6805-3p, hsa-miR-7158-3p, hsa-miR-326, hsa-miR-1257, hsa-miR-4773, hsa-miR-509-3-5p, hsa-miR-2116-3p, hsa-miR-30e-3p, hsa-miR-548ap-5p, hsa-miR-5692a, hsa-miR-6836-5p, hsa-miR-6894-5p,
hsa-miR-4735-5p, hsa-miR-4771, hsa-miR-3192-5p, hsa-miR-6073, hsa-miR-500b-3p, hsa-miR-4460, hsa-miR-1224-5p, hsa-miR-519b-5p, hsa-miR-562, hsa-miR-32-3p, hsa-miR-3198, hsa-miR-4697-5p, hsa-miR-6832-5p, hsa-miR-1913, hsa-miR-140-5p, hsa-miR-6779-5p, hsa-miR-10a-5p, hsa-miR-508-5p, hsa-miR-129-2-3p, hsa-miR-320c, hsa-miR-378a-5p, hsa-miR-520c-3p, hsa-miR-15b-5p, hsa-miR-29c-3p, hsa-miR-548i,
hsa-miR-6751-5p, hsa-miR-744-3p, hsa-miR-3670, hsa-miR-6769a-3p, hsa-miR-31-3p, hsa-miR-20b-3p, hsa-miR-3162-5p, hsa-miR-8485, hsa-miR-6840-3p, hsa-miR-4768-3p, hsa-miR-17-5p, hsa-miR-6865-3p, hsa-miR-4298, hsa-miR-8087, hsa-miR-3675-3p, hsa-miR-155-5p, hsa-miR-378f, hsa-miR-6779-3p, hsa-miR-378e, hsa-miR-1244, hsa-miR-6882-3p, hsa-miR-449c-5p, hsa-miR-10b-3p, hsa-miR-4649-5p, hsa-miR-4790-3p,
hsa-miR-6732-3p, hsa-miR-421, hsa-miR-888-5p, hsa-miR-382-3p, hsa-miR-548ar-5p, hsa-miR-1185-5p, hsa-miR-3938, hsa-miR-659-3p, hsa-miR-520e-3p, hsa-miR-2115-3p, hsa-miR-2113, hsa-miR-6735-5p, hsa-miR-129-1-3p, hsa-miR-6507-3p, hsa-miR-410-3p, hsa-miR-1270, hsa-miR-7161-5p, hsa-miR-6731-5p, hsa-miR-3666, hsa-miR-6806-5p, hsa-miR-6128, hsa-miR-6132, hsa-miR-3942-5p, hsa-miR-6756-3p, hsa-miR-4310,
hsa-miR-6827-3p, hsa-miR-6817-3p, hsa-miR-6886-3p, hsa-miR-7153-5p, hsa-miR-5591-3p, hsa-miR-5007-3p, hsa-miR-1249-5p, hsa-miR-144-3p, hsa-miR-148a-3p, hsa-miR-6780a-3p, hsa-miR-4728-5p, hsa-miR-4666a-5p, hsa-miR-548ai, hsa-miR-340-5p, hsa-miR-6071, hsa-miR-33a-3p, hsa-miR-4482-5p, hsa-miR-323a-3p, hsa-miR-6776-5p, hsa-miR-3620-3p, hsa-miR-548a-5p, hsa-miR-154-5p, hsa-miR-6124, hsa-miR-1224-3p, hsa-miR-3135a,
hsa-miR-6741-3p, hsa-miR-513c-5p, hsa-miR-6718-5p, hsa-miR-6887-3p, hsa-miR-548o-5p, hsa-miR-6747-5p, hsa-miR-6830-3p, hsa-miR-708-5p, hsa-miR-378b, hsa-miR-1288-3p, hsa-miR-548c-3p, hsa-miR-6870-5p, hsa-miR-30b-5p, hsa-miR-4793-3p, hsa-miR-500a-3p, hsa-miR-376a-2-5p, hsa-miR-6507-5p, hsa-miR-4480, hsa-miR-199b-5p, hsa-miR-4432, hsa-miR-501-5p, hsa-miR-190b-5p, hsa-miR-19a-3p, hsa-miR-517b-3p, hsa-miR-300,
hsa-miR-514b-5p, hsa-miR-564, hsa-miR-409-3p, hsa-miR-4732-5p, hsa-miR-5704, hsa-miR-6501-5p, hsa-miR-4455, hsa-miR-7854-3p, hsa-miR-6847-3p, hsa-miR-4795-3p, hsa-miR-519a-3p, hsa-miR-15a-3p, hsa-miR-1197, hsa-miR-6756-5p, hsa-miR-6760-5p, hsa-miR-6720-3p, hsa-miR-3926, hsa-miR-4672, hsa-miR-2682-3p, hsa-miR-3139, hsa-miR-328-3p, hsa-miR-4775, hsa-miR-193a-5p, hsa-miR-3977, hsa-miR-4758-3p,
hsa-miR-5088-5p, hsa-miR-6859-5p, hsa-miR-146a-5p, hsa-miR-4798-5p, hsa-miR-219b-3p, hsa-miR-3157-5p, hsa-miR-6728-5p, hsa-miR-7855-5p, hsa-miR-3688-3p, hsa-miR-1225-5p, hsa-miR-92a-2-5p, hsa-miR-377-3p, hsa-miR-3919, hsa-miR-6509-5p, hsa-miR-6733-3p, hsa-miR-30c-2-3p, hsa-miR-6743-3p, hsa-miR-214-3p, hsa-miR-186-5p, hsa-miR-4668-3p, hsa-miR-3679-5p, hsa-miR-603, hsa-miR-4251, hsa-miR-6848-3p, hsa-miR-1266-3p,
hsa-miR-6839-5p, hsa-miR-1537-3p, hsa-miR-3611, hsa-miR-139-3p, hsa-miR-3158-5p, hsa-miR-4490, hsa-miR-6502-5p, hsa-miR-374c-5p, hsa-miR-5583-3p, hsa-miR-606, hsa-miR-6126, hsa-miR-6873-3p, hsa-miR-6879-5p, hsa-miR-192-5p, hsa-miR-6826-3p, hsa-miR-6862-5p, hsa-miR-605-3p, hsa-miR-365a-5p, hsa-miR-6733-5p, hsa-miR-6511b-5p, hsa-miR-130b-3p, hsa-miR-762, hsa-miR-183-5p, hsa-miR-6825-5p, hsa-miR-433-3p,
hsa-miR-181a-2-3p, hsa-miR-7853-5p, hsa-miR-6768-3p, hsa-miR-3188, hsa-miR-4446-3p, hsa-let-7f-2-3p, hsa-miR-3135b, hsa-miR-6781-3p, hsa-miR-548v, hsa-miR-6729-5p, hsa-miR-520a-5p, hsa-miR-548ac, hsa-miR-4327, hsa-miR-548e-3p, hsa-miR-548k, hsa-miR-19b-2-5p, hsa-miR-5100, hsa-miR-4744, hsa-miR-542-3p, hsa-miR-5011-5p, hsa-miR-1910-3p, hsa-miR-22-5p, hsa-miR-21-5p, hsa-miR-4645-5p, hsa-miR-381-3p,
hsa-miR-6884-5p, hsa-miR-4329, hsa-miR-548d-3p, hsa-miR-1301-3p, hsa-miR-6803-5p, hsa-miR-26b-5p, hsa-miR-5586-3p, hsa-miR-4502, hsa-miR-4762-3p, hsa-miR-512-3p, hsa-miR-3164, hsa-miR-4255, hsa-miR-559, hsa-miR-507, hsa-miR-4760-3p, hsa-miR-7846-3p, hsa-miR-2467-5p, hsa-miR-4468, hsa-miR-98-3p, hsa-miR-1275, hsa-miR-938, hsa-miR-3125, hsa-miR-548as-5p, hsa-miR-3197, hsa-miR-4308,
hsa-miR-185-3p, hsa-miR-2054, hsa-miR-6771-3p, hsa-miR-197-3p, hsa-miR-6809-3p, hsa-miR-127-3p, hsa-miR-548am-5p, hsa-miR-4720-5p, hsa-miR-628-5p, hsa-miR-3689b-3p, hsa-miR-4476, hsa-miR-518e-5p, hsa-miR-3920, hsa-miR-3115, hsa-miR-4651, hsa-miR-20b-5p, hsa-miR-7159-5p, hsa-miR-3154, hsa-miR-26a-1-3p, hsa-miR-142-5p, hsa-miR-378d, hsa-miR-5582-3p, hsa-miR-1279, hsa-miR-3928-3p, hsa-miR-193b-5p,
hsa-miR-139-5p, hsa-miR-374b-5p, hsa-miR-3191-5p, hsa-miR-766-5p, hsa-miR-4533, hsa-miR-4466, hsa-miR-1238-3p, hsa-miR-6795-5p, hsa-miR-5093, hsa-miR-4677-3p, hsa-miR-520h, hsa-miR-2681-3p, hsa-miR-1247-5p, hsa-let-7e-5p, hsa-miR-215-3p, hsa-miR-942-5p, hsa-miR-4253, hsa-miR-4446-5p, hsa-miR-6832-3p, hsa-miR-548h-3p, hsa-miR-5047, hsa-miR-1915-5p, hsa-miR-4783-5p, hsa-miR-6734-5p, hsa-miR-8067,
hsa-miR-583, hsa-miR-4779, hsa-miR-548f-5p, hsa-miR-3133, hsa-miR-6722-3p, hsa-miR-4423-3p, hsa-miR-1202, hsa-miR-135b-5p, hsa-miR-5579-3p, hsa-miR-6827-5p, hsa-miR-379-5p, hsa-miR-4438, hsa-miR-6884-3p, hsa-miR-539-5p, hsa-miR-5001-5p, hsa-let-7d-5p, hsa-miR-656-3p, hsa-miR-6891-3p, hsa-miR-4641, hsa-miR-4776-3p, hsa-miR-454-3p, hsa-miR-3129-5p, hsa-miR-892c-5p, hsa-miR-4793-5p, hsa-miR-548am-3p,
hsa-miR-5685, hsa-miR-1277-5p, hsa-miR-499b-5p, hsa-miR-3942-3p, hsa-miR-302b-3p, hsa-miR-3074-3p, hsa-let-7a-3p, hsa-miR-6800-5p, hsa-miR-3690, hsa-miR-582-3p, hsa-miR-767-3p, hsa-miR-513b-3p, hsa-miR-1911-5p, hsa-miR-3199, hsa-miR-6125, hsa-miR-4659b-5p, hsa-miR-4445-3p, hsa-miR-670-3p, hsa-miR-34c-5p, hsa-miR-6079, hsa-miR-208a-5p, hsa-miR-4330, hsa-miR-6772-5p, hsa-miR-1199-5p, hsa-miR-3189-5p,
hsa-miR-5197-3p, hsa-miR-3925-3p, hsa-miR-6829-3p, hsa-miR-3679-3p, hsa-miR-3179, hsa-miR-487b-5p, hsa-miR-6512-3p, hsa-miR-3654, hsa-miR-548az-5p, hsa-miR-943, hsa-miR-6775-3p, hsa-miR-7843-5p, hsa-miR-302c-5p, hsa-miR-3158-3p, hsa-miR-194-3p, hsa-miR-4748, hsa-miR-3171, hsa-miR-506-3p, hsa-miR-1343-5p, hsa-miR-1231, hsa-miR-302a-3p, hsa-miR-483-5p, hsa-miR-5699-3p, hsa-miR-4716-3p, hsa-miR-6888-3p,
hsa-miR-203b-5p, hsa-miR-4747-5p, hsa-miR-101-3p, hsa-miR-3129-3p, hsa-miR-504-5p, hsa-miR-204-5p, hsa-miR-6847-5p, hsa-miR-1909-3p, hsa-miR-7856-5p, hsa-miR-520f-5p, hsa-miR-4761-5p, hsa-miR-6130, hsa-miR-3929, hsa-miR-4797-5p, hsa-miR-620, hsa-miR-6499-3p, hsa-miR-877-3p, hsa-miR-3185, hsa-miR-944, hsa-miR-7156-5p, hsa-miR-3134, hsa-miR-132-3p, hsa-miR-5008-3p, hsa-miR-548w, hsa-miR-3140-3p,
hsa-miR-3065-3p, hsa-miR-6764-3p, hsa-miR-4491, hsa-miR-99b-5p, hsa-miR-382-5p, hsa-miR-1193, hsa-miR-4271, hsa-miR-4511, hsa-miR-6511a-5p, hsa-miR-100-5p, hsa-miR-18b-5p, hsa-miR-4534, hsa-miR-605-5p, hsa-miR-6867-5p, hsa-miR-6812-3p, hsa-miR-134-5p, hsa-miR-548x-5p, hsa-miR-1910-5p, hsa-miR-5583-5p, hsa-miR-548d-5p, hsa-miR-650, hsa-miR-4260, hsa-miR-8061, hsa-miR-1228-3p, hsa-miR-7155-5p,
hsa-miR-3194-5p, hsa-miR-584-5p, hsa-miR-4766-5p, hsa-miR-6858-3p, hsa-miR-548aq-3p, hsa-miR-6511a-3p, hsa-miR-4634, hsa-miR-6509-3p, hsa-miR-345-5p, hsa-miR-4516, hsa-miR-6835-5p, hsa-miR-6842-5p, hsa-miR-548m, hsa-miR-548aw, hsa-miR-376a-5p, hsa-miR-644a, hsa-miR-181c-3p, hsa-let-7i-5p, hsa-miR-587, hsa-miR-5006-3p, hsa-miR-422a, hsa-miR-224-3p, hsa-miR-3152-3p, hsa-miR-450a-1-3p, hsa-miR-1323,
hsa-miR-6724-5p, hsa-miR-25-3p, hsa-miR-338-3p, hsa-miR-155-3p, hsa-miR-6783-5p, hsa-miR-4725-5p, hsa-miR-8077, hsa-miR-4487, hsa-miR-4650-3p, hsa-miR-4523, hsa-miR-1251-3p, hsa-miR-874-5p, hsa-miR-4789-5p, hsa-miR-6811-3p, hsa-miR-5195-5p, hsa-miR-3118, hsa-miR-6838-3p, hsa-miR-4292, hsa-miR-203a-3p, hsa-miR-5193, hsa-miR-4473, hsa-miR-3681-3p, hsa-miR-5579-5p, hsa-miR-6752-3p, hsa-miR-219a-1-3p,
hsa-miR-4693-3p, hsa-miR-5580-3p, hsa-miR-4482-3p, hsa-miR-219b-5p, hsa-miR-30d-3p, hsa-let-7f-1-3p, hsa-miR-4670-3p, hsa-miR-4676-5p, hsa-miR-548t-3p, hsa-miR-4671-3p, hsa-miR-8054, hsa-miR-411-5p, hsa-miR-181b-2-3p, hsa-miR-7111-5p, hsa-miR-4733-3p, hsa-miR-34a-5p, hsa-miR-548av-3p, hsa-miR-30e-5p, hsa-miR-203b-3p, hsa-miR-4517, hsa-miR-4277, hsa-miR-106b-3p, hsa-miR-145-5p, hsa-miR-4267, hsa-miR-3940-5p,
hsa-miR-6075, hsa-miR-4699-3p, hsa-miR-107, hsa-miR-548ao-5p, hsa-miR-6819-3p, hsa-miR-6876-5p, hsa-miR-4646-3p, hsa-miR-216b-3p, hsa-miR-4520-3p, hsa-miR-98-5p, hsa-miR-103a-3p, hsa-miR-4323, hsa-miR-4703-5p, hsa-miR-657, hsa-miR-8075, hsa-miR-6792-5p, hsa-miR-4469, hsa-miR-490-5p, hsa-miR-4635, hsa-miR-504-3p, hsa-miR-216a-3p, hsa-miR-6820-3p, hsa-miR-129-5p, hsa-miR-3924, hsa-miR-6738-5p,
hsa-miR-769-3p, hsa-miR-342-5p, hsa-miR-655-3p, hsa-miR-411-3p, hsa-miR-1271-5p, hsa-miR-9-5p, hsa-miR-423-5p, hsa-miR-4433b-5p, hsa-miR-25-5p, hsa-miR-6828-5p, hsa-miR-526a-5p, hsa-miR-122-3p, hsa-miR-8078, hsa-miR-6810-5p, hsa-miR-5196-5p, hsa-miR-1180-3p, hsa-miR-6739-5p, hsa-miR-4287, hsa-miR-147a, hsa-miR-374b-3p, hsa-miR-4493, hsa-miR-629-3p, hsa-miR-6761-5p, hsa-miR-500a-5p, hsa-miR-301b-3p,
hsa-miR-6133, hsa-miR-6882-5p, hsa-miR-3173-3p, hsa-miR-516a-5p, hsa-miR-6800-3p, hsa-miR-6849-3p, hsa-miR-6895-3p, hsa-miR-6129, hsa-miR-103b, hsa-miR-4282, hsa-miR-6752-5p, hsa-miR-329-3p, hsa-miR-4698, hsa-miR-134-3p, hsa-miR-29a-5p, hsa-miR-4262, hsa-miR-6848-5p, hsa-miR-520c-5p, hsa-miR-378c, hsa-miR-609, hsa-miR-3606-3p, hsa-miR-3621, hsa-miR-6794-5p, hsa-miR-208b-5p, hsa-miR-95-3p
